# uracil salvage

Organism: Pseudomonas aeruginosa PAO1
Source: Gene Ontology annotations
Aspect: biological process
Evidence codes: IEA electronic annotation

Any process that generates uracil, 2,4-dioxopyrimidine, from derivatives of it without de novo synthesis.

Genes annotated directly (1):
- upp (uracil phosphoribosyltransferase): involved in, IEA

Identifier: GO:0006223
Parent terms: is a pyrimidine nucleobase salvage; is a uracil biosynthetic process
